# D-amino acid catabolic process

Organism: Schizosaccharomyces pombe
Source: Gene Ontology annotations
Aspect: biological process
Evidence codes: IBA biological aspect of ancestor; IDA direct assay; IEA electronic annotation

The chemical reactions and pathways resulting in the breakdown of D-amino acids, the D-enantiomers of amino acids.

Genes annotated directly (1):
- dao1 (D-amino acid oxidase): involved in, IDA PMID:22986818; IEA; IBA

Further genes annotated to more specific terms (4):
alr1 alr2 SPOM_SPAC1039.06 sry1

Identifier: GO:0019478
Synonyms: D-amino acid breakdown; D-amino acid catabolism; D-amino acid degradation
Parent terms: is a amino acid catabolic process; is a non-proteinogenic amino acid catabolic process
Child terms with annotated genes: D-serine catabolic process (3); D-alanine catabolic process (2)
